Organism: Homo sapiens
Source: DSigDB
Evidence: PubChem bioassay activity

Targets (3):
- GMNN (geminin DNA replication inhibitor): Potency 0.7499 uM
- STK33 (serine/threonine kinase 33)
- TDP1 (tyrosyl-DNA phosphodiesterase 1): Potency 0.0708 uM; Potency 0.1413 uM

Compound: vinblastine
